Gene set: ML-1
Species: Homo sapiens
Database: Harmonizome dataset Sanger Dependency Map Cancer Cell Line Proteomics
Description: cell line derived from Thyroid Gland Carcinoma Tumour (Cell Model Passports, SIDM00442)
Link: https://cellmodelpassports.sanger.ac.uk/passports/SIDM00442
Set type: cell line
Association: gene-cell line associations by differential expression of genes across cell lines
Measurement: protein expression by mass spectrometry

Higher abundance (97):
- THNSL1 (threonine synthase like 1)
- SGSH (N-sulfoglucosamine sulfohydrolase)
- ARMCX1 (armadillo repeat containing X-linked 1)
- FADS2 (fatty acid desaturase 2)
- TPCN1 (two pore segment channel 1)
- SDC2 (syndecan 2)
- ALDH18A1 (aldehyde dehydrogenase 18 family member A1)
- CISD1 (CDGSH iron sulfur domain 1)
- HMGCL (3-hydroxy-3-methylglutaryl-CoA lyase)
- RABAC1 (Rab acceptor 1)
- RAB4A (RAB4A, member RAS oncogene family)
- EPHX1 (epoxide hydrolase 1)
- ECI1 (enoyl-CoA delta isomerase 1)
- GAA (alpha glucosidase)
- POSTN (periostin)
- DNAJC11 (DnaJ heat shock protein family (Hsp40) member C11)
- ACO2 (aconitase 2)
- NAAA (N-acylethanolamine acid amidase)
- CYB5R1 (cytochrome b5 reductase 1)
- GGPS1 (geranylgeranyl diphosphate synthase 1)
- DECR1 (2,4-dienoyl-CoA reductase 1)
- ARMCX2 (armadillo repeat containing X-linked 2)
- AKAP6 (A-kinase anchoring protein 6)
- PML (PML nuclear body scaffold)
- IVD (isovaleryl-CoA dehydrogenase)
- ALPG (alkaline phosphatase, germ cell)
- DRC11 (dynein regulatory complex subunit 11)
- ABCC1 (ATP binding cassette subfamily C member 1 (ABCC1 blood group))
- SEMA4B (semaphorin 4B)
- BCAM (basal cell adhesion molecule (Lutheran blood group))
- NUBPL (NUBP iron-sulfur cluster assembly factor, mitochondrial)
- VCPIP1 (valosin containing protein interacting protein 1)
- HBB (hemoglobin subunit beta)
- PEX1 (peroxisomal biogenesis factor 1)
- CLPTM1L (CLPTM1 like)
- BYSL (bystin like)
- ENGASE (endo-beta-N-acetylglucosaminidase)
- TMEM209 (transmembrane protein 209)
- ANKH (ANKH inorganic pyrophosphate transport regulator)
- DHCR24 (24-dehydrocholesterol reductase)
- CTSA (cathepsin A)
- CAPN7 (calpain 7)
- NDUFA1 (NADH:ubiquinone oxidoreductase subunit A1)
- NME3 (NME/NM23 nucleoside diphosphate kinase 3)
- CTSL (cathepsin L)
- SDF4 (stromal cell derived factor 4)
- GIT2 (GIT ArfGAP 2)
- ARHGAP4 (Rho GTPase activating protein 4)
- BCL2L13 (BCL2 like 13)
- PBXIP1 (PBX homeobox interacting protein 1)
- ITGB3 (integrin subunit beta 3)
- SORBS2 (sorbin and SH3 domain containing 2)
- HARS2 (histidyl-tRNA synthetase 2, mitochondrial)
- PGRMC2 (progesterone receptor membrane component 2)
- CYBRD1 (cytochrome b reductase 1)
- ITGAV (integrin subunit alpha V)
- KRT1 (keratin 1)
- RDH10 (retinol dehydrogenase 10)
- TP53BP1 (tumor protein p53 binding protein 1)
- MEPCE (methylphosphate capping enzyme)
- PRAF2 (PRA1 domain family member 2)
- TPP2 (tripeptidyl peptidase 2)
- NSMCE2 (NSE2 SUMO ligase component of SMC5/6 complex)
- TPO (thyroid peroxidase)
- TRAM1 (translocation associated membrane protein 1)
- ISG15 (ISG15 ubiquitin like modifier)
- SDHB (succinate dehydrogenase complex iron sulfur subunit B)
- PLD3 (phospholipase D family member 3)
- TMEM201 (transmembrane protein 201)
- CNOT3 (CCR4-NOT transcription complex subunit 3)
- ACOT9 (acyl-CoA thioesterase 9)
- MED20 (mediator complex subunit 20)
- ISOC2 (isochorismatase domain containing 2)
- SEC23B (SEC23 homolog B, COPII component)
- MMP15 (matrix metallopeptidase 15)
- SRMS (src-related kinase lacking C-terminal regulatory tyrosine and N-terminal myristylation sites)
- HSCB (HscB mitochondrial iron-sulfur cluster cochaperone)
- IDH3G (isocitrate dehydrogenase (NAD(+)) 3 non-catalytic subunit gamma)
- SLC25A4 (solute carrier family 25 member 4)
- SIDT2 (SID1 transmembrane family member 2)
- ENDOG (endonuclease G)
- URB2 (URB2 ribosome biogenesis homolog)
- UQCR10 (ubiquinol-cytochrome c reductase, complex III subunit X)
- NNT (nicotinamide nucleotide transhydrogenase)
- PCF11 (PCF11 cleavage and polyadenylation factor subunit)
- PIR (pirin)
- ACADM (acyl-CoA dehydrogenase medium chain)
- ARMCX3 (armadillo repeat containing X-linked 3)
- ADGRG1 (adhesion G protein-coupled receptor G1)
- HAUS6 (HAUS augmin like complex subunit 6)
- HP1BP3 (heterochromatin protein 1 binding protein 3)
- RAB27A (RAB27A, member RAS oncogene family)
- BST2 (bone marrow stromal cell antigen 2)
- NUDT16 (nudix hydrolase 16)
- MECR (mitochondrial trans-2-enoyl-CoA reductase)
- MRC2 (mannose receptor C-type 2)
- PRKAR2B (protein kinase cAMP-dependent type II regulatory subunit beta)

Lower abundance (99):
- AASDHPPT (aminoadipate-semialdehyde dehydrogenase-phosphopantetheinyl transferase)
- ABCF1 (ATP binding cassette subfamily F member 1)
- AFG2A (AAA ATPase AFG2A)
- AHSA1 (activator of HSP90 ATPase activity 1)
- ARFIP1 (ARF interacting protein 1)
- ASCC2 (activating signal cointegrator 1 complex subunit 2)
- BANF1 (barrier to autointegration nuclear assembly factor 1)
- C20orf204 (chromosome 20 open reading frame 204)
- CAMSAP3 (calmodulin regulated spectrin associated protein family member 3)
- CASP7 (caspase 7)
- CCT4 (chaperonin containing TCP1 subunit 4)
- CDK4 (cyclin dependent kinase 4)
- CHMP2B (charged multivesicular body protein 2B)
- CIB1 (calcium and integrin binding 1)
- CLP1 (cleavage factor polyribonucleotide kinase subunit 1)
- CNOT2 (CCR4-NOT transcription complex subunit 2)
- CNPY3 (canopy FGF signaling regulator 3)
- COG6 (component of oligomeric golgi complex 6)
- CPSF7 (cleavage and polyadenylation specific factor 7)
- CREB1 (cAMP responsive element binding protein 1)
- CSNK2A2 (casein kinase 2 alpha 2)
- CSNK2B (casein kinase 2 beta)
- CWC27 (CWC27 spliceosome associated cyclophilin)
- DAP (death associated protein)
- DDX39A (DExD-box helicase 39A)
- DDX6 (DEAD-box helicase 6)
- DYNLL1 (dynein light chain LC8-type 1)
- EIF2S3 (eukaryotic translation initiation factor 2 subunit gamma)
- EIF3H (eukaryotic translation initiation factor 3 subunit H)
- FARSA (phenylalanyl-tRNA synthetase subunit alpha)
- FEN1 (flap structure-specific endonuclease 1)
- GMPS (guanosine monophosphate synthase)
- GPKOW (G-patch domain and KOW motifs)
- HK2 (hexokinase 2)
- HMGA2 (high mobility group AT-hook 2)
- HOXD3 (homeobox D3)
- INCENP (inner centromere protein)
- INPP5F (inositol polyphosphate-5-phosphatase F)
- IPO7 (importin 7)
- ISY1 (ISY1 spliceosome associated protein)
- KPNA3 (karyopherin subunit alpha 3)
- LANCL1 (LanC like glutathione S-transferase 1)
- LSM2 (LSM2 homolog, U6 small nuclear RNA and mRNA degradation associated)
- MARVELD2 (MARVEL domain containing 2)
- MCM5 (minichromosome maintenance complex component 5)
- MED17 (mediator complex subunit 17)
- MGST2 (microsomal glutathione S-transferase 2)
- MPHOSPH6 (M-phase phosphoprotein 6)
- MPHOSPH8 (M-phase phosphoprotein 8)
- MTFR1 (mitochondrial fission regulator 1)
- NACA (nascent polypeptide associated complex subunit alpha)
- NACA2 (nascent polypeptide associated complex subunit alpha 2)
- NAE1 (NEDD8 activating enzyme E1 subunit 1)
- NDUFAF5 (NADH:ubiquinone oxidoreductase complex assembly factor 5)
- NUBP1 (NUBP iron-sulfur cluster assembly factor 1, cytosolic)
- NUDT16L1 (nudix hydrolase 16 like 1)
- NUF2 (NUF2 component of NDC80 kinetochore complex)
- NUFIP2 (nuclear FMR1 interacting protein 2)
- NUP62 (nucleoporin 62)
- OAS2 (2'-5'-oligoadenylate synthetase 2)
- ORC1 (origin recognition complex subunit 1)
- OTUB1 (OTU deubiquitinase, ubiquitin aldehyde binding 1)
- PDCD10 (programmed cell death 10)
- PGP (phosphoglycolate phosphatase)
- PHC2 (polyhomeotic homolog 2)
- PLAA (phospholipase A2 activating protein)
- POLD1 (DNA polymerase delta 1, catalytic subunit)
- PPP1R14B (protein phosphatase 1 regulatory inhibitor subunit 14B)
- PPP4R1 (protein phosphatase 4 regulatory subunit 1)
- PRPF39 (pre-mRNA processing factor 39)
- PSMD6 (proteasome 26S subunit, non-ATPase 6)
- RAI1 (retinoic acid induced 1)
- RBX1 (ring-box 1)
- RNF20 (ring finger protein 20)
- RNMT (RNA guanine-7 methyltransferase)
- RTF1 (RTF1 homolog, Paf1/RNA polymerase II complex component)
- SEPHS2 (selenophosphate synthetase 2)
- SNAPIN (SNAP associated protein)
- SNX5 (sorting nexin 5)
- SPATA16 (spermatogenesis associated 16)
- SPTY2D1 (SPT2 chromatin protein domain containing 1)
- SREK1 (splicing regulatory glutamic acid and lysine rich protein 1)
- STIP1 (stress induced phosphoprotein 1)
- STRN (striatin)
- SUMF1 (sulfatase modifying factor 1)
- TFIP11 (tuftelin interacting protein 11)
- TRIM33 (tripartite motif containing 33)
- TRMT6 (tRNA methyltransferase 6 non-catalytic subunit)
- TSG101 (tumor susceptibility 101)
- TUBA1C (tubulin alpha 1c)
- TXNDC17 (thioredoxin domain containing 17)
- UBE2V2 (ubiquitin conjugating enzyme E2 V2)
- UBXN1 (UBX domain protein 1)
- UFM1 (ubiquitin fold modifier 1)
- VPS25 (vacuolar protein sorting 25 homolog)
- WASL (WASP like actin nucleation promoting factor)
- YWHAE (tyrosine 3-monooxygenase/tryptophan 5-monooxygenase activation protein epsilon)
- ZC3H7A (zinc finger CCCH-type containing 7A)
- ZW10 (zw10 kinetochore protein)
